Curated gene-disease associations, Comparative Toxicogenomics Database
Organism: Homo sapiens
Each line gives the genes, then the name.

TP63 (PMID 11462173) -> Limb-mammary syndrome
PSCA (PMID 18488030) -> Linitis Plastica
LMF1 (OMIM 246650) -> Lipase deficiency combined
APOA1 (PMID 6816881); HADHB (PMID 17116638) -> Lipid Metabolism Disorders
PLAG1 (PMID 16308870) -> Lipoblastoma
AGPAT2 (OMIM 608594); BSCL2 (OMIM 269700) -> Lipodystrophy, Congenital Generalized
CAV1 (OMIM 612526) -> Lipodystrophy, Congenital Generalized, Type 3
CAVIN1 (OMIM 613327) -> Lipodystrophy, Congenital Generalized, Type 4
LMNB2 (OMIM 608709) -> Lipodystrophy, Partial, Acquired
ECM1 (OMIM 247100) -> Lipoid Proteinosis of Urbach and Wiethe
CYP11A1 (PMID 11502818); STAR (PMID 11502818, 22028173) -> Lipoid congenital adrenal hyperplasia
BAP1 (PMID 25231345); PTEN (PMID 9286463) -> Lipoma
PTEN (PMID 11748304) -> Lipomatosis
APOE (PMID 10432380, 9176854) -> Lipoprotein Glomerulopathy
DDIT3 (PMID 1283316, 7503811, 8510758); FUS (PMID 7503811, 8510758) -> Liposarcoma, Myxoid
TUBA1A (OMIM 611603) -> Lissencephaly 3
ARX (OMIM 300215) -> Lissencephaly, X-Linked, 2
ESR2 (PMID 21670126) -> Lithiasis
SCN5A (PMID 17805561) -> Long QT syndrome type 3
SCN4B (OMIM 611819) -> Long Qt Syndrome 10
AKAP9 (OMIM 611820) -> Long Qt Syndrome 11
SNTA1 (OMIM 612955) -> Long Qt Syndrome 12
ALG10B (OMIM 613688); KCNH2 (OMIM 613688) -> Long Qt Syndrome 2
SCN5A (OMIM 603830) -> Long Qt Syndrome 3
KCNE1 (OMIM 613695) -> Long Qt Syndrome 5
KCNE2 (OMIM 613693) -> Long Qt Syndrome 6
CAV3 (OMIM 611818) -> Long Qt Syndrome 9
PLAT (PMID 7888893); SPARC (PMID 20714283) -> Low Back Pain
CLCN5 (OMIM 308990) -> Low Molecular Weight Proteinuria with Hypercalciuria and Nephrocalcinosis
SLC1A1 (PMID 28703795) -> Low Tension Glaucoma
HOXD10 (PMID 9409668); PCSK5 (PMID 18519639) -> Lower Extremity Deformities, Congenital
MECP2 (OMIM 300260) -> Lubs X-linked mental retardation syndrome
MED12 (OMIM 309520) -> Lujan Fryns syndrome
COPA (PMID 25894502); SOD2 (PMID 10673208) -> Lung Diseases, Interstitial
TCRA (PMID 15086387) -> Lupus Erythematosus, Cutaneous
OGG1 (PMID 33072095) -> Lupus Erythematosus, Discoid
FCGR3A (PMID 26773105); FCGR3B (PMID 26773105); ITGAM (PMID 26773105) -> Lupus Vasculitis, Central Nervous System
HOXA3 (PMID 1673020) -> Lymphatic Abnormalities
FLT4 (OMIM 153100); GATA2 (PMID 21892158) -> Lymphedema
FOXC2 (PMID 11078474) -> Lymphedema distichiasis syndrome
